Organism: Mus musculus
Source: MSigDB 2026.2.Mm, Mammalian Phenotype Ontology

Members (480):
2810408A11Rik Abcg1 Abl1 Ace Ackr4 Acsl3 Adcyap1 Adrb3 Adrm1 Agtpbp1 Aire Akap9 Aldh1l2 Anpep Apbb1ip Apoe Arhgef1 Arid4a Arid5a Arid5b Arl4d Arpc1b Asb2 Asb7 Asxl1
Atm B2m B3gnt6 B4galnt3 B4galt3 Bach2 Bahd1 Bax Bbc3 Bcl10 Bcl11a Bcl11b Bcl2 Bcl2l11 Bcl3 Bhlhe40 Birc3 Blnk Bmf Bpi Brd2 Bsg Btbd3 Btk C9orf72
Cadm1 Camsap3 Card11 Card14 Casp8 Cbfb Cblif Ccl2 Ccnb2 Ccnd3 Ccr2 Ccr4 Ccr5 Ccr6 Ccr7 Ccr9 Cd19 Cd22 Cd247 Cd274 Cd28 Cd38 Cd3e Cd4 Cd40lg
Cd48 Cd5 Cd59a Cd7 Cd74 Cd79b Cd8a Cd8b1 Cdk6 Cdkn1a Cdkn1b Cdkn2a Cdkn2c Cds2 Cgrrf1 Chd2 Chd7 Chst1 Ciita Cimap2 Clec4a2 Clec4g Clip2 Clock Cog6
Col10a1 Col3a1 Copa Coro1a Cox14 Cpap Cpm Crtam Csf1 Ctla4 Ctse Ctsl Cttnbp2 Cxcr2 Cyld Dbn1 Dcaf15 Dcaf5 Dck Dclre1c Def6 Dgka Dgkz Diaph1 Dicer1
Dll1 Dnajc11 Dnajc3 Dnmt3b Dock10 Dock2 Dock8 Dph6 Dpp4 Duoxa2 Dusp10 Dusp14 Dusp4 Dusp5 E2f1 E2f2 E2f4 Ebf1 Ebi3 Elk4 Elmo1 Entpd1 Entpd7 Epm2a Esr1
Ets1 Fam3a Fas Fasl Fbxo7 Fcmr Ffar2 Fgl1 Fgl2 Fnip1 Fos Foxn1 Foxn4 Foxp2 Foxp3 Ftx Gadd45a Galr2 Gimap1 Gimap6 Gk5 Gmds Gnai2 Gpr15 Gpr174
Grap Grap2 Grk6 H2-Aa H2-Ab1 H2-K1 H2-Oa Havcr1 Hbs1l Hcfc2 Hcn2 Hells Hhat Hmgn5 Hoxc13 Id3 Ier3 Ifi44 Ifnar1 Ifng Ighg2c Ikbkb Ikzf1 Il10 Il13ra1
Il15ra Il17a Il17b Il17f Il17ra Il1r2 Il1rl2 Il2 Il20rb Il25 Il27 Il2ra Il2rb Il36g Il6st Il7r Il9r Inpp5d Irf1 Irf2 Irf8 Itgad Itgal Itgam Itgb2
Itk Itpkb Jak1 Jak3 Kif15 Klf13 Klhl6 Klk10 Krt1 Lag3 Lair1 Lat Lat2 Lck Lcp2 Lect2 Lepr Lgals2 Lgals9 Lgr5 Lig4 Lmbr1l Lrba Lrrc8a Ltbr
Ltn1 Lyn Maml1 Man2a1 Map4k5 Mapk14 Mbd2 Mdm4 Mettl5 Mettl6 Mir146 Mir155 Mir181d Mmp19 Mmp20 Mmp9 Mospd2 Mpg Mpp1 Mpzl2 Mta1 Mtor Myct1 Mysm1 N4bp1
Ncf2 Nckap1l Ncoa3 Ndfip1 Nedd4 Nek8 Nfatc1 Nfatc2 Nfic Nfil3 Nfkb1 Nfkb2 Nfkbia Nfkbib Nlrp1a Nlrp3 Nmt1 Nod2 Nos2 Npy1r Nras Nrbp1 Nrde2 Nrip1 Nub1
Nudcd3 Nup210 Nxn Obox7 Pag1 Pank2 Parp1 Pax1 Pax5 Pclaf Pcsk9 Pdcd1 Pdcd1lg2 Pdgfc Pdgfra Pepd Phf20 Pi16 Pi4ka Pik3c2a Pik3cd Pik3r1 Pip4k2c Pip4p1 Pitx3
Pknox1 Pla2g2d Plcg2 Pnp Polb Pole3 Pole4 Ppia Ppm1d Ppp3cb Ppp5c Prf1 Prkab1 Prkcb Prkch Prkdc Prmt3 Psmb11 Pstpip1 Ptcra Ptgdr Ptpn13 Ptpn22 Ptpn6 Ptprc
Pttg1 Rac2 Rag1 Rag2 Rasgrp1 Rassf5 Rc3h1 Reg3g Rel Rgs3 Rhobtb1 Rhoh Rigi Rinl Rnf168 Rorc Rras Runx1 Ruvbl2 Rwdd1 S1pr1 S1pr2 Scarf1 Sesn1 Setd5
Sgpl1 Sgsm1 Sh2b3 Sh2d1a Siglec1 Siglecg Siglech Sik3 Sit1 Slc1a5 Slc39a3 Slc6a4 Slco4c1 Smc3 Smcr8 Sms Snap25 Snrnp40 Socs1 Socs4 Sox8 Spata31f3 Spi1 Spns2 Spred1
Spta1 St3gal2 Stat1 Stat5b Stk17b Stk26 Stk4 Syk Sytl1 Tap1 Tap2 Tbata Tbk1 Tbx21 Tcf12 Tcf3 Tcf4 Tespa1 Tet2 Tg Tgfa Tgfb1 Thbs1 Themis Timmdc1
Tle4 Tlr2 Tlr7 Tmem127 Tmprss6 Tnf Tnfaip3 Tnfaip8l2 Tnfrsf1a Tnfrsf21 Tnfrsf25 Tnfrsf8 Tnfrsf9 Tnfsf12 Tnfsf13 Tnfsf13b Tnip1 Tnk2 Tom1l2 Tpp2 Tppp3 Traf3ip3 Trex1 Trib2 Trim30a
Trp53bp1 Tsc22d3 Ttc7 Ttll11 Twsg1 Txnip Ubd Ube3c Unc13d Unc93b1 Usp17lc Usp42 Vav1 Vcam1 Vsig4 Vtcn1 Wdr41 Xpnpep1 Xrcc5 Xrcc6 Zap70 Zbtb1 Zbtb7b Zc3h12a Zc3h12c
Zc3h12d Zdhhc2 Zeb1 Zfyve16 Zscan10

Set: MP_INCREASED_T_CELL_NUMBER
greater than normal T cell numbers
Exact source: MP:0005015
